Relations of Homo sapiens SLC22A4 in curated interaction databases, through Pathway Commons

SLC22A4 interacts with ABCB8 (BioGRID) [PMID 33961781]; ABHD14B (BioGRID) [PMID 33961781]; ABHD17B (BioGRID) [PMID 33961781]; ABHD3 (BioGRID) [PMID 33961781]; ADGRL3 (BioGRID) [PMID 33961781]; AGPAT3 (BioGRID) [PMID 33961781]; AGPAT4 (BioGRID) [PMID 33961781]; AGPAT5 (BioGRID) [PMID 33961781]; ALG10 (BioGRID) [PMID 33961781]; ALG2 (BioGRID) [PMID 33961781]; ALG3 (BioGRID) [PMID 33961781]; ALG8 (BioGRID) [PMID 33961781]; ALG9 (BioGRID) [PMID 33961781]; APOOL (BioGRID) [PMID 33961781]; ARL10 (BioGRID) [PMID 33961781]; ATF2 (BIND) [PMID 15546613]; ATM (BioGRID) [PMID 33961781]; ATP13A3 (BioGRID) [PMID 33961781]; ATP2B4 (BioGRID) [PMID 33961781]; ATP5MJ (BioGRID) [PMID 33961781]; ATP8B2 (BioGRID) [PMID 33961781]; B4GALT7 (BioGRID) [PMID 33961781]; BDH1 (BioGRID) [PMID 33961781]; C6orf62 (BioGRID) [PMID 33961781]; CAV1 (BioGRID) [PMID 33961781].
SLC22A4 interacts with CDC42 (BioGRID) [PMID 31871319]; CDC6 (BIND) [PMID 16109380]; CDS1 (BioGRID) [PMID 33961781]; CDYL (BioGRID) [PMID 33961781]; CERS6 (BioGRID) [PMID 33961781]; CES2 (BioGRID) [PMID 33961781]; COA1 (BioGRID) [PMID 33961781]; COG2 (BioGRID) [PMID 33961781]; CPT1A (BioGRID) [PMID 33961781]; CRELD1 (BioGRID) [PMID 33961781]; CSNK1G3 (BioGRID) [PMID 33961781]; CSNK2A1 (BIND) [PMID 15893730]; CSNK2B (BIND) [PMID 15893730]; CTDP1 (BIND) [PMID 15893730]; CTDSP1 (BioGRID) [PMID 33961781]; CYB5R1 (BioGRID) [PMID 33961781]; CYBC1 (BioGRID) [PMID 33961781]; DERL2 (BioGRID) [PMID 33961781]; DGAT1 (BioGRID) [PMID 33961781]; DHRS13 (BioGRID) [PMID 33961781]; DHRS3 (BioGRID) [PMID 33961781]; DHRS7 (BioGRID) [PMID 33961781]; DMXL2 (BioGRID) [PMID 33961781]; DNAJC19 (BioGRID) [PMID 33961781]; DOLK (BioGRID) [PMID 33961781].
SLC22A4 interacts with DR1 (BIND) [PMID 15893730]; DRAP1 (BIND) [PMID 15893730]; E2F1 (BIND) [PMID 15706352]; E2F2 (BIND) [PMID 15706352]; E2F3 (BIND) [PMID 15706352]; E2F4 (BIND) [PMID 11799067, 15525513, 15706352, 15782160]; EFR3A (BioGRID) [PMID 33961781]; EIF2D (BioGRID) [PMID 33961781]; ELOVL2 (BioGRID) [PMID 33961781]; ERCC3 (BIND) [PMID 15893730]; ERGIC2 (BioGRID) [PMID 33961781]; FADS1 (BioGRID) [PMID 33961781]; FITM2 (BioGRID) [PMID 33961781]; FOXM1 (BIND) [PMID 15654331]; GET1 (BioGRID) [PMID 33961781]; GOLT1B (BioGRID) [PMID 33961781]; GPAT3 (BioGRID) [PMID 33961781]; GPD1L (BioGRID) [PMID 33961781]; GPR50 (BioGRID) [PMID 33961781]; GPR89A (BioGRID) [PMID 33961781]; GPR89B (BioGRID) [PMID 33961781]; GPRC5C (BioGRID) [PMID 33961781]; GTF2F1 (BIND) [PMID 15893730]; HACD1 (BioGRID) [PMID 33961781]; HACD2 (BioGRID) [PMID 33961781].
SLC22A4 interacts with HRAS (BioGRID) [PMID 30639242]; HSD17B7 (BioGRID) [PMID 33961781]; IMMP1L (BioGRID) [PMID 33961781]; JUN (BIND) [PMID 15546613]; KDELR3 (BioGRID) [PMID 33961781]; KDM5A (BIND) [PMID 15949438]; KLHDC2 (BioGRID) [PMID 33961781]; KNTC1 (BioGRID) [PMID 33961781]; LMBRD2 (BioGRID) [PMID 33961781]; LPCAT3 (BioGRID) [PMID 33961781]; LRRC8E (BioGRID) [PMID 33961781]; MAX (BIND) [PMID 12808131]; MBOAT7 (BioGRID) [PMID 33961781]; MCM5 (BIND) [PMID 16109380]; MED23 (BIND) [PMID 15893730]; MFSD12 (BioGRID) [PMID 33961781]; MFSD5 (BioGRID) [PMID 33961781]; MFSD8 (BioGRID) [PMID 33961781]; MRS2 (BioGRID) [PMID 33961781]; MT-ND1 (BioGRID) [PMID 33961781]; MT-ND4 (BioGRID) [PMID 33961781]; MT-ND5 (BioGRID) [PMID 33961781]; MTFP1 (BioGRID) [PMID 33961781]; MTNAP1 (BioGRID) [PMID 33961781]; MTX3 (BioGRID) [PMID 33961781].
SLC22A4 interacts with MYC (BIND) [PMID 12808131, 15944709]; NDUFA12 (BioGRID) [PMID 33961781]; NDUFA3 (BioGRID) [PMID 33961781]; NDUFB8 (BioGRID) [PMID 33961781]; NHERF1 (HPRD) [PMID 15553237]; NHERF2 (HPRD) [PMID 15553237]; NHERF4 (HPRD) [PMID 15553237]; NT5C1A (BioGRID) [PMID 33961781]; OCLN (BioGRID) [PMID 33961781]; ORAI1 (BioGRID) [PMID 33961781]; ORC1 (BIND) [PMID 16109380]; ORC2 (BIND) [PMID 16109380]; ORC4 (BIND) [PMID 16109380]; ORMDL1 (BioGRID) [PMID 33961781]; ORMDL2 (BioGRID) [PMID 33961781]; ORMDL3 (BioGRID) [PMID 33961781]; PACS1 (BioGRID) [PMID 33961781]; PARL (BioGRID) [PMID 33961781]; PDK1 (BioGRID) [PMID 33961781]; PDZK1 (BioGRID/HPRD) [PMID 14531806]; PHF20 (BioGRID) [PMID 33961781]; PI4K2A (BioGRID) [PMID 33961781]; PIGO (BioGRID) [PMID 33961781]; PIGU (BioGRID) [PMID 33961781]; PIGW (BioGRID) [PMID 33961781].
SLC22A4 interacts with PNMA8A (BioGRID) [PMID 33961781]; POLR2A (BIND) [PMID 15899964]; POLR2D (BIND) [PMID 15893730]; PTDSS2 (BioGRID) [PMID 33961781]; PTPMT1 (BioGRID) [PMID 33961781]; PTRH2 (BioGRID) [PMID 33961781]; PXMP2 (BioGRID) [PMID 33961781]; RAB5IF (BioGRID) [PMID 33961781]; RAC1 (BioGRID) [PMID 31871319]; RAC2 (BioGRID) [PMID 31871319]; RAC3 (BioGRID) [PMID 31871319]; RB1 (BIND) [PMID 15949438]; RBL2 (BIND) [PMID 15525513, 15949438]; RHOA (BioGRID) [PMID 31871319]; RHOB (BioGRID) [PMID 31871319]; RHOBTB1 (BIND) [PMID 15949438]; RHOC (BioGRID) [PMID 31871319]; RHOD (BioGRID) [PMID 31871319]; RHOF (BioGRID) [PMID 31871319]; RHOG (BioGRID) [PMID 31871319]; RHOH (BioGRID) [PMID 31871319]; RHOU (BioGRID) [PMID 31871319]; RIPK4 (BioGRID) [PMID 33961781]; RND2 (BioGRID) [PMID 31871319]; RSPRY1 (BioGRID) [PMID 33961781].
SLC22A4 interacts with RTL8C (BioGRID) [PMID 33961781]; RTN4 (BioGRID) [PMID 33961781]; SELENOT (BioGRID) [PMID 33961781]; SERINC1 (BioGRID) [PMID 33961781]; SERPINE2 (BioGRID) [PMID 33961781]; SERPINF2 (BioGRID) [PMID 33961781]; SFXN3 (BioGRID) [PMID 33961781]; SFXN5 (BioGRID) [PMID 33961781]; SGPP1 (BioGRID) [PMID 33961781]; SLC10A7 (BioGRID) [PMID 33961781]; SLC19A2 (BioGRID) [PMID 33961781]; SLC22A5 (BioGRID) [PMID 33961781]; SLC25A15 (BioGRID) [PMID 33961781]; SLC25A17 (BioGRID) [PMID 33961781]; SLC25A23 (BioGRID) [PMID 33961781]; SLC25A24 (BioGRID) [PMID 33961781]; SLC25A35 (BioGRID) [PMID 33961781]; SLC25A40 (BioGRID) [PMID 33961781]; SLC25A42 (BioGRID) [PMID 33961781]; SLC25A46 (BioGRID) [PMID 33961781]; SLC25A51 (BioGRID) [PMID 33961781]; SLC25A6 (BioGRID) [PMID 33961781]; SLC26A2 (BioGRID) [PMID 33961781]; SLC30A5 (BioGRID) [PMID 33961781]; SLC30A6 (BioGRID) [PMID 33961781].
SLC22A4 interacts with SLC33A1 (BioGRID) [PMID 33961781]; SLC35B2 (BioGRID) [PMID 33961781]; SLC35F2 (BioGRID) [PMID 33961781]; SLC43A1 (BioGRID) [PMID 33961781]; SLC49A4 (BioGRID) [PMID 33961781]; SLC5A6 (BioGRID) [PMID 33961781]; SLC6A8 (BioGRID) [PMID 33961781]; SLC7A2 (BioGRID) [PMID 33961781]; SLC7A3 (BioGRID) [PMID 33961781]; SLC7A6 (BioGRID) [PMID 33961781]; SMAP2 (BioGRID) [PMID 33961781]; SMDT1 (BioGRID) [PMID 33961781]; SNTG1 (BioGRID) [PMID 33961781]; SPG7 (BioGRID) [PMID 33961781]; SPPL3 (BioGRID) [PMID 33961781]; SRR (BioGRID) [PMID 33961781]; STAT5A (BIND) [PMID 15735688]; STIM1 (BioGRID) [PMID 33961781]; STK39 (BioGRID) [PMID 33961781]; STX7 (BioGRID) [PMID 33961781]; SUB1 (BIND) [PMID 15893730]; SURF1 (BioGRID) [PMID 33961781]; TAF1 (BIND) [PMID 15899964]; TAFAZZIN (BioGRID) [PMID 33961781]; TAMM41 (BioGRID) [PMID 33961781].
SLC22A4 interacts with TAP1 (BioGRID) [PMID 33961781]; TBP (BIND) [PMID 15893730]; TFB2M (BioGRID) [PMID 33961781]; TLCD4 (BioGRID) [PMID 33961781]; TMEM11 (BioGRID) [PMID 33961781]; TMEM115 (BioGRID) [PMID 33961781]; TMEM120A (BioGRID) [PMID 33961781]; TMEM126B (BioGRID) [PMID 33961781]; TMEM161B (BioGRID) [PMID 33961781]; TMEM177 (BioGRID) [PMID 33961781]; TMEM87A (BioGRID) [PMID 33961781]; TRAPPC1 (BioGRID) [PMID 33961781]; TRAPPC5 (BioGRID) [PMID 33961781]; TSPAN15 (BioGRID) [PMID 33961781]; TTK (BioGRID) [PMID 33961781]; TUBB3 (BioGRID) [PMID 33961781]; TVP23C (BioGRID) [PMID 33961781]; UCHL1 (BioGRID) [PMID 32120844]; UQCRQ (BioGRID) [PMID 33961781]; VMP1 (BioGRID) [PMID 33961781]; VPS50 (BioGRID) [PMID 33961781]; XRCC3 (BioGRID) [PMID 33961781]; YIPF3 (BioGRID) [PMID 33961781]; ZDHHC21 (BioGRID) [PMID 33961781].